Organism: Homo sapiens
Source: miEAA, miRPathDB GO Biological process mature

microRNAs (3):
- hsa-miR-193b-3p
- hsa-miR-221-3p
- hsa-miR-374c-3p

microRNA set: DNA ligation
